# Usher syndrome type 2C

Organism: Homo sapiens
Source: Rat Genome Database disease ontology annotations
Evidence codes: EXP inferred from experiment; IAGP association of genotype and phenotype; ISS sequence or structural similarity

An Usher syndrome type 2 that has material basis in homozygous or compound heterozygous mutation in the ADGRV1 gene on chromosome 5q14.

Genes annotated directly (4):
- ADGRV1 (adhesion G protein-coupled receptor V1): EXP from CTD; IAGP from ClinVar; IAGP from OMIM; 24 more
- CNKSR1 (connector enhancer of kinase suppressor of Ras 1): IAGP from ClinVar PMID:25741868
- PDZD7 (PDZ domain containing 7): EXP from CTD; IAGP from ClinVar; IAGP from OMIM; 3 more
- SLC4A7 (solute carrier family 4 member 7): ISS from MouseDO

Identifier: DOID:0110839
Synonyms: USH2C; Usher syndrome IIC; Usher Syndrome, Type IIC
Parent terms: is a digenic disease; is a Usher syndrome type 2
